Organism: Homo sapiens
Source: Enrichr library DisGeNET
Set type: genes associated with a disease
Resource: https://www.disgenet.org

Genes (67):
- SOX2 (SRY-box transcription factor 2)
- HLA-DRB1 (major histocompatibility complex, class II, DR beta 1)
- BRAF (B-Raf proto-oncogene, serine/threonine kinase)
- ESR1 (estrogen receptor 1)
- PIK3CA (phosphatidylinositol-4,5-bisphosphate 3-kinase catalytic subunit alpha)
- STAT3 (signal transducer and activator of transcription 3)
- ADH1C (alcohol dehydrogenase 1C (class I), gamma polypeptide)
- RASSF1 (Ras association domain family member 1)
- EGFR (epidermal growth factor receptor)
- FOXP3 (forkhead box P3)
- FGFR1 (fibroblast growth factor receptor 1)
- MIB1 (MIB E3 ubiquitin protein ligase 1)
- CDKN1B (cyclin dependent kinase inhibitor 1B)
- TERT (telomerase reverse transcriptase)
- PAPOLA (poly(A) polymerase alpha)
- BCL2 (BCL2 apoptosis regulator)
- CAV1 (caveolin 1)
- IL10 (interleukin 10)
- FLG (filaggrin)
- MMP2 (matrix metallopeptidase 2)
- CD163 (CD163 molecule)
- TUSC2 (tumor suppressor 2, mitochondrial calcium regulator)
- MBL2 (mannose binding lectin 2)
- CDKN2A (cyclin dependent kinase inhibitor 2A)
- CASP8 (caspase 8)
- MRPS30 (mitochondrial ribosomal protein S30)
- TSG101 (tumor susceptibility 101)
- TP53 (tumor protein p53)
- CCND1 (cyclin D1)
- RBM45 (RNA binding motif protein 45)
- VAMP7 (vesicle associated membrane protein 7)
- STMN1 (stathmin 1)
- ASAP1 (ArfGAP with SH3 domain, ankyrin repeat and PH domain 1)
- PSMB8 (proteasome 20S subunit beta 8)
- APOBEC3B (apolipoprotein B mRNA editing enzyme catalytic subunit 3B)
- MKI67 (marker of proliferation Ki-67)
- HLA-C (major histocompatibility complex, class I, C)
- CD82 (CD82 molecule)
- DNMT3B (DNA methyltransferase 3 beta)
- TLR9 (toll like receptor 9)
- PML (PML nuclear body scaffold)
- CDKN1A (cyclin dependent kinase inhibitor 1A)
- TMC8 (transmembrane channel like 8)
- CDKN2B (cyclin dependent kinase inhibitor 2B)
- ERBB2 (erb-b2 receptor tyrosine kinase 2)
- MDM2 (MDM2 proto-oncogene)
- PGR (progesterone receptor)
- AMACR (alpha-methylacyl-CoA racemase)
- CCNA1 (cyclin A1)
- SLC12A9 (solute carrier family 12 member 9)
- ASAP2 (ArfGAP with SH3 domain, ankyrin repeat and PH domain 2)
- MTPAP (mitochondrial poly(A) polymerase)
- REG3A (regenerating family member 3 alpha)
- TGFB1 (transforming growth factor beta 1)
- KRAS (KRas proto-oncogene, GTPase)
- GSTT1 (glutathione S-transferase theta 1)
- ACP3 (acid phosphatase 3)
- MIR203A (microRNA 203a)
- CYP1A1 (cytochrome P450 family 1 subfamily A member 1)
- MIR146A (microRNA 146a)
- APOBEC3A (apolipoprotein B mRNA editing enzyme catalytic subunit 3A)
- PSMB9 (proteasome 20S subunit beta 9)
- ZAP70 (zeta chain of T cell receptor associated protein kinase 70)
- BRMS1 (BRMS1 transcriptional repressor and anoikis regulator)
- SULT2A1 (sulfotransferase family 2A member 1)
- PDAP1 (PDGFA associated protein 1)
- MIR21 (microRNA 21)

Gene set: Human papilloma virus infection
